Organism: Homo sapiens
Source: ChEA3 tissue library, prostate
Content: genes co-expressed with the factor in samples of this tissue

Co-expressed genes (300):
BTBD2, TMEM259, FKBP8, RAB11B, UBXN6, PKN1, MBD3, RFNG, PRKCSH, METTL26, B3GAT3, MAP2K2, ATP13A1, SDR39U1, RNF208, PCSK4, DPP7, GAA, VPS51, PATZ1, NME3, PCED1A, HDAC10, TRABD, DNAJC4,
SCYL1, RHBDD3, LMF2, RHOT2, PCGF2, KAT2A, GPS1, PIGQ, SLC38A10, NPRL3, SLC25A6, NFKBIL1, PFKL, TMEM205, CC2D1A, DUS1L, NSMF, DEAF1, RUSF1, CDIPT, MLST8, C20orf96, NAGLU, PLD3, YIPF2,
SLC33A2, FAAP100, TMEM161A, XAB2, FBXW5, DHPS, MAP2K7, BCKDK, FZR1, SHARPIN, GPR137, HACL2, NR1H2, RPS28, SAMD10, TMEM129, USF2, COPE, TAB1, QTRT1, ZNF768, MPND, ABCA2, POLR2E, GRINA,
WBP2, NPEPL1, MAPK3, MIF, CSNK1G2, STXBP2, VKORC1, NECAB3, SH3GLB2, POLR3H, COMT, PRR14, MAN2B1, NUBP2, SCAMP4, SELENOO, MED16, SEZ6L2, FPGS, FASTK, FBF1, ZNF784, ITPK1, CCDC106, PIK3R2,
AP3D1, SHISA5, MCRIP1, PGAP3, TMEM134, CDK9, WIZ, R3HDM4, ARHGDIA, SBF1, MAPK12, FAM3A, SNTA1, KXD1, SCAND1, ZNF76, DDA1, SEPTIN5, GRAMD1A, PRR22, ZNF524, CYB5D2, SCRN2, EMC10, TELO2,
NLRX1, SNAPC2, FKBP10, MAP1S, CLCN7, DGCR6L, FRS3, FAM174C, GNA11, DNM2, ZNF598, PCIF1, SYNGR2, ABHD8, TADA3, ZBTB22, RAB40C, TNPO2, LPAR2, GTF2F1, NMRAL1, SPATC1L, THAP7, GTPBP6, CENPT,
USP20, CTB-50L17.10, FAM234A, ATP5F1D, MRPS26, BRAT1, SCAF1, MMP24OS, PTOV1, STARD10, ZFPL1, AKT1S1, TLE5, SELENOM, GRK2, CLPP, SF3A2, MAP3K11, RAB1B, ANAPC2, OGFOD3, PPDPF, WDR13, MVB12A, ROGDI,
EIF3G, STK11, PELP1, FIZ1, SLC25A23, CHST14, FLYWCH2, RNF40, RABL6, GET4, TMEM94, ERGIC3, SSR4, DIPK1B, SMARCB1, STARD3, RANBP3, ALG12, SIPA1, TESK1, NDUFS8, SSBP4, TIMM17B, RTL8A, VASN,
RBCK1, SPSB3, ADAMTS13, SLC66A2, RPS15, SGTA, TCEA2, TBC1D17, POLRMT, SIGIRR, E4F1, HMG20B, SPATA20, OGFR, ZFTRAF1, ADGRL1, NOXA1, BSG, CD151, DGCR2, LZTR1, IDH3G, SIRT3, PAK4, UPF1,
UCKL1, PLPPR2, HCFC1R1, BABAM1, F8A1, B4GAT1, LSR, G6PC3, SLC26A11, THOP1, LRFN3, MAN1B1, CDPF1, BAP1, TUT1, RPL18A, RNF167, RFXANK, RALY, BAG6, ANKRD13D, VPS28, PRR36, OXLD1, INPP5K,
ABHD16B, MTA1, PRKACA, WDR45B, VARS2, AP1B1, PPIL2, ARVCF, CIB1, LRP3, MLLT1, RAD23A, SOX12, ELMO3, TBKBP1, SLC25A1, RPL28, MED29, WFS1, GRHPR, UBXN1, RNF215, SAMD1, CD320, UNC119,
SLC25A39, COASY, TKFC, WDR45, NDUFA13, INTS1, AIP, EVI5L, MPG, CFAP410, CUL7, MRPL38, FLOT1, RPUSD1, TSEN54, GPAA1, ATP6AP1, GPR108, CHMP2A, NCLN, TMUB1, GLI4, TNFSF13, PSKH1, OTUD5

Transcription factor: ZNF358 (zinc finger protein 358)
